Organism: Saccharomyces cerevisiae S288C
Source: Gene Ontology annotations
Aspect: cellular component
Evidence codes: IBA biological aspect of ancestor; IDA direct assay

Genes annotated directly (8):
- ECM30 (Ecm30p): is active in, IBA
- GDT1 (putative ribosome biosynthesis protein GDT1): located in, IDA PMID:23569283
- GEF1 (Gef1p): located in, IDA PMID:9614122
- GNT1 (glucose N-acetyltransferase): is active in, IBA | located in, IDA PMID:12651885
- GOS1 (Gos1p): is active in, IBA | located in, IDA PMID:16699523
- KRE2 (alpha-1,2-mannosyltransferase KRE2): part of, IDA PMID:7490293
- SAC1 (phosphatidylinositol-3-phosphatase SAC1): located in, IDA PMID:22553352
- VPS74 (Vps74p): located in, IDA PMID:22553352

GO term: Golgi medial cisterna
The middle Golgi cisterna (or cisternae).
Identifier: GO:0005797
Synonyms: Golgi apparatus medial cisterna
Parent terms: is a Golgi cisterna
